Organism: Homo sapiens
Source: DSigDB
Evidence: PubChem bioassay activity

Targets (1):
- GAA (alpha glucosidase): Potency 31.6228 uM

Compound: ethyl 7-methoxy-2-oxo-2H-chromene-3-carboxylate
